# Complement Activation by Lectin

Organism: Homo sapiens
Source: Enrichr library Elsevier Pathway Collection
Set type: genes taking part in a curated pathway
Resource: http://www.transgene.ru/disease-pathways/

Genes (14):
- C2 (complement C2)
- C8A (complement C8 alpha chain)
- C5 (complement C5)
- C9 (complement C9)
- MASP1 (MBL associated serine protease 1)
- C5AR2 (complement C5a receptor 2)
- C4B (complement C4B (Chido/Rodgers blood group))
- C6 (complement C6)
- C3 (complement C3)
- C5AR1 (complement C5a receptor 1)
- MASP2 (MBL associated serine protease 2)
- MBL2 (mannose binding lectin 2)
- C7 (complement C7)
- C3AR1 (complement C3a receptor 1)
